# AM281

Organism: Homo sapiens
Source: Probes & Drugs

Targets (13):
- ALOX15 (arachidonate 15-lipoxygenase): biochemical pActivity 4.7
- CNR1 (cannabinoid receptor 1): antagonist; biochemical pActivity 7.88; cellular pActivity 6.38
- CNR2 (cannabinoid receptor 2): biochemical pActivity 5.38; cellular pActivity 5.38
- CYP1A2 (cytochrome P450 family 1 subfamily A member 2): biochemical pActivity 4.5
- CYP2C19 (cytochrome P450 family 2 subfamily C member 19): biochemical pActivity 5.1
- CYP2C9 (cytochrome P450 family 2 subfamily C member 9): biochemical pActivity 5.2
- CYP2D6 (cytochrome P450 family 2 subfamily D member 6 (gene/pseudogene)): biochemical pActivity 4.9
- GPR55 (G protein-coupled receptor 55): antagonist; biochemical pActivity 8.2; cellular pActivity 4.87
- KDM4E (lysine demethylase 4E): biochemical pActivity 4.4
- KMT2A (lysine methyltransferase 2A): biochemical pActivity 4.7
- LEF: biochemical pActivity 4.5
- MAPT (microtubule associated protein tau): biochemical pActivity 4.45
- MEN1 (menin 1): biochemical pActivity 4.7
